Kinase: STK17A (serine/threonine kinase 17a)
Species: Homo sapiens
Database: KEA3, prePPI library
Content: binding partners predicted by PrePPI

Interacting proteins (215):
AAK1, ABL1, ACAP2, ACVR1C, AKT1, AKT3, ANKHD1, ANKRD13C, ANKRD28, ANKRD44, ANKRD50, APP, ARHGEF18, AURKA, BARD1, BCL3, BMPR2, BRAF, BTK, CAMK2D, CASK, CCNA2, CCNB1, CCND1, CCND2,
CCND3, CCNG1, CCNT1, CCNT2, CCNYL1, CDK1, CDK11A, CDK11B, CDK12, CDK14, CDK16, CDK17, CDK2, CDK4, CDK5R1, CDK6, CDK8, CDK9, CDKL2, CDKN2A, CDKN2C, CHEK1, CHUK, CLK1, CLK4,
CSNK1A1, CSNK1D, CSNK2A1, CSNK2A2, DAPK1, DAPK2, DAPK3, DCLK1, DDR2, DYRK1A, DYRK2, DYRK3, EIF2AK4, ERN1, ERN2, ESYT2, FEM1B, FEM1C, GNAI2, GNB1, GRK2, GRK3, GRK4, GRK5, GRK6,
GSK3B, GTF2B, HIPK1, HIPK2, HIPK3, IKBKE, ILK, ITK, JAK2, KALRN, LATS1, LCK, LIMK1, LIMK2, MAK, MAP2K1, MAP2K3, MAP3K11, MAP3K12, MAP3K13, MAP3K2, MAP3K20, MAP3K4, MAP3K5, MAP3K7,
MAP3K8, MAP4K2, MAP4K3, MAP4K4, MAP4K5, MAPK1, MAPK10, MAPK14, MAPK6, MAPK8, MAPK9, MAPKAPK5, MARK2, MARK3, MARK4, MASTL, MELK, MINK1, MYO3B, NEK10, NEK11, NEK3, NEK4, NEK7, NEK9,
NFKB1, NIM1K, NOTCH1, NOTCH2, NRBP1, NUAK1, OBSCN, OSTF1, OXSR1, PAK1, PAK2, PAK4, PAK5, PAK6, PDPK1, PHLDA3, PIK3R4, PIM1, PKN2, PLK1, PLK2, PLK3, PLK4, PPP1R12A, PPP3R1,
PRKAA1, PRKACB, PRKAG1, PRKAR1B, PRKAR2A, PRKAR2B, PRKCA, PRKCE, PRKCH, PRKCI, PRKD1, PRKD2, PRKD3, PRKG1, PRKG2, PRP4K, PSKH2, RAF1, RET, RIPK1, RIPK2, RIPK3, ROCK1, ROCK2, RPS6KA3,
RPS6KB1, RPS6KB2, RPS6KC1, SCYL2, SFN, SGK3, SIK1, SIK3, SNRK, STK10, STK17A, STK17B, STK3, STK38, STK38L, STK4, STRADA, TAOK2, TAOK3, TERF1, TESK1, TGFBR1, TGFBR2, TNIK, TNKS,
TNKS2, TOR1AIP1, TP53RK, TRIB1, TRIO, UACA, UHMK1, WDR11, YWHAB, YWHAE, YWHAH, YWHAQ, YWHAZ, ZDHHC13, ZEB2
